Factor: mef-2 (MEF2 transcription factor homolog)
Species: Caenorhabditis elegans
Database: GTRD 18.06
Method: at least one ChIP-seq meta-cluster of the factor in the promoter, -1000 to +100 bp from the transcription start site

Bound genes (536):
21ur-12242, 21ur-12279, 21ur-12859, 21ur-13616, 21ur-13751, 21ur-15670, 21ur-1867, 21ur-2953, 21ur-3824, 21ur-3995, 21ur-409, 21ur-5528, 21ur-9318, aco-2, acs-19, agt-2, AH9.7, ahcy-1, ain-1, aip-1, akap-1, akap-17A, aqp-2, asg-2, ash-2,
atad-3, atp-1, atp-2, attf-3, atx-2, azin-1, B0393.10, B0491.6, B0546.4, bath-42, brc-1, C01G6.13, C04A11.t1, C06A1.9, C06B3.6, C06B3.7, C07H6.2, C08F8.13, C14F11.14, C15F1.15, C17C3.22, C17C3.23, C17E4.18, C18A11.13, C23H4.10,
C23H4.11, C24G6.10, C24G6.12, C26C6.12, C27H6.5, C28G1.2, C28G1.9, C28G1.t1, C30C11.14, C30E1.9, C33A12.3, C33A12.4, C34B4.11, C34B4.2, C34C12.2, C34C12.8, C34E10.10, C41G11.15, C41G11.18, C41G11.20, C46C2.12, C47E8.4, C49A9.10, C51E3.12, C53C7.t1,
C53C7.t2, C54E4.10, cab-1, cap-2, cbp-1, CC8.2, cct-1, cct-8, cdc-48.1, cdk-7, ceh-38, cept-2, chd-7, chk-1, clsp-1, cmtr-1, cnk-1, cox-5A, cox-5B, cox-6B, cpf-2, cpsf-1, ctf-4, cua-1, cyc-1,
cyc-2.1, cyn-3, D2021.5, D2021.6, ddx-17, dld-1, dlk-1, dnj-11, dnj-13, dnj-19, dnj-28, dnj-9, dpsm-1, dpy-23, drap-1, drr-2, E03E2.t1, ears-2, ech-2, ecps-1, eef-1A.1, eef-1A.2, eef-1B.1, eef-1G, eef-2,
eelo-2, egg-5, egl-21, egl-30, eif-3.B, eif-3.C, ekl-4, emb-1, ent-2, epg-7, epn-1, exos-2, F01G4.6, F02C12.3, F02E9.5, F07H5.5, F08G2.13, F08G2.5, F09A5.11, F09C8.2, F09E10.10, F09E10.14, F09E5.3, F09E5.9, F10E9.4,
F10E9.5, F10E9.7, F13G3.10, F17C11.15, F17E5.2, F21C10.3, F22F7.7, F25B4.4, F25H2.15, F26E4.14, F26E4.16, F26F12.3, F26F2.7, F26F4.14, F29B9.11, F31F7.5, F31F7.6, F32D8.13, F33C8.7, F33C8.9, F35A5.8, F36A2.9, F38A5.2, F38H4.15, F40F9.14,
F40F9.15, F42A9.18, F42C5.14, F42C5.16, F44E5.4, F44E5.5, F46B6.15, F46F2.12, F47C8.7, F47C8.8, F47D12.9, F48A11.4, F52D10.12, F52D10.7, F52D10.9, F53C3.6, F53F10.7, F54C9.12, F54C9.14, F54D5.18, F54D5.22, F54D5.9, F54E7.10, F54E7.11, F54H12.9,
F55F3.9, F56F3.10, F56F3.11, F57A10.2, F57G12.1, F57G12.6, F58D5.5, F58G1.11, F58G1.12, F59C6.15, F59C6.18, F59C6.19, fbxb-85, fbxl-2, fipr-17, frg-1, ftt-2, fust-1, gbas-1, glo-4, glr-6, gmps-1, gpa-7, gpap-1, gtsf-1,
H01A20.4, H18N23.2, H41C03.3, haf-3, hat-1, hex-3, his-37, hmgs-1, hrpa-1, hrpk-1, hrpu-2, hsp-110, hsp-60, hsp-90, hsr-9, hst-2, htz-1, ifet-1, iff-2, ify-1, imb-3, ins-39, ints-4, ipgm-1, ipla-6,
jmjd-1.2, K01G5.10, K02A4.13, K02A4.8, K02A6.3, K02F2.11, K04G7.1, K07D4.2, K08B12.9, K08F11.6, K09A11.t1, K10C3.10, K10D2.5, K11H12.12, K11H12.13, K11H12.8, K12H4.5, kbp-4, kin-1, klc-1, larp-1, let-70, let-92, lgg-1, lgg-2,
lig-4, lin-1, lin-53, lin-54, lin-9, linc-126, linc-73, linc-78, linc-8, linc-91, LLC1.120, M01H9.3, M03C11.3, M7.15, M70.5, mai-1, malt-1, mans-3, mcrs-1, mdl-1, mdt-18, meic-1, mekk-3, metl-1, mex-1,
mif-3, mif-4, mig-5, mir-354, mir-52, mir-54, mir-55, mir-5549, mir-56, mir-8209, mog-4, mrck-1, mrpl-40, mrpl-49, mrps-21, mrps-7, mtcu-2, mtm-3, ncs-3, nduc-2, ngat-1, nhl-2, nhr-47, nhr-49, nipi-3,
nkb-3, nmat-2, nosr-1, npp-3, npr-23, nra-2, nrde-2, nrsn-1, ntl-11, ntl-2.1, oga-1, ogt-1, otub-2, pabp-2, pafo-1, par-2, pbrm-1, pcn-1, pdhk-2, pdi-3, pdtf-1, pfd-1, pigm-1, piit-1, pinn-1,
plrg-1, ppm-2, pqbp-1.2, pqn-51, prp-19, prp-8, ptrn-1, puf-9, R04D3.t2, R04D3.t3, R06C1.10, R06C1.4, R06C1.8, R10E11.10, R12E2.18, rab-14, rab-18, rab-5, rab-7, rcor-1, reps-1, rfc-4, rgs-6, rheb-1, ric-3,
rme-4, rpl-11.2, rpl-12, rpl-15, rpl-18A, rpl-22, rpl-28, rpl-3, rpl-35, rpl-7A, rpn-11, rpn-3, rpr-1, rps-12, rps-15, rps-19, rps-20, rps-24, rps-28, rps-3A, rskn-1, rsl-24D1, rsr-1, rund-1, ruvb-2,
sas-5, scpr-1, sdha-1, sec-15, sec-61.B, sec-61.G, serp-1.1, set-16, set-21, set-26, set-4, ska-3, sls-2.1, sls-2.2, sls-2.4, sls-2.8, smgl-2, smr-1, smy-2, spc-1, spcs-3, spk-1, sqd-1, sri-5, sup-6,
supr-1, syf-2, T04C10.7, T04C10.8, T04C10.9, T07E3.4, T07F10.3, T13C5.6, T19C3.11, T21F2.2, T23F11.10, T27D1.4, T27F2.6, T28B11.1, T28B11.14, T28B11.17, T28B11.18, T28B8.1, T28F4.1, tag-340, tasp-1, tba-2, tent-5, tim-1, tmed-10,
tomm-20, top-2, trap-3, tsr-2, ttr-16, tts-1, tub-2, ubq-2, ubql-1, ucr-2.2, ufd-3, uggt-1, unc-108, uncp-18, uri-1, usp-39, VF15C11L.1, VF15C11L.2, vha-9, vig-1, vps-25, vps-4, vps-60, vps-72, W03C9.5,
W03F8.4, W03G11.16, W03G11.4, W05B2.8, W06B11.7, W06B11.9, W06H8.16, W06H8.5, W09C5.12, wapl-1, WBGene00016041, wip-1, wshc-4, wve-1, wwp-1, Y110A7A.24, Y17G7B.18, Y17G9B.5, Y22D7AL.10, Y24D9A.10, Y24D9A.7, Y24D9A.9, Y25C1A.8, Y37A1B.332, Y37A1B.333,
Y37A1B.336, Y37A1B.337, Y37E11AM.2, Y38F2AR.16, Y39A1A.28, Y39B6A.37, Y39E4B.6, Y39G10AR.11, Y41D4B.4, Y43F8B.2, Y48A6B.3, Y53F4B.47, Y55F3AR.2, Y57G11C.3, Y59A8B.24, Y5F2A.3, Y62F5A.12, Y65B4BR.10, Y71F9AL.21, Y71G12B.37, Y71G12B.44, Y71H2AM.20, Y75B8A.23, Y87G2A.1, Y87G2A.18,
Y94H6A.3, Y97E10AR.1, ZC506.1, zfp-1, zfp-3, ZK484.10, ZK484.9, ZK970.10, ZK994.7, ZK994.t2, ztf-7
